Organism: Rattus norvegicus
Source: Alliance of Genome Resources disease annotations
Evidence codes: IEA electronic annotation

Associated genes (11):
- H2-m10.6l (histocompatibility 2, M region locus 10.6 like): implicated via orthology, IEA based on HLA-B (Hsa)
- RT1-A1 (RT1 class Ia, locus A1): implicated via orthology, IEA based on HLA-B (Hsa)
- RT1-A2 (RT1 class Ia, locus A2): implicated via orthology, IEA based on HLA-B (Hsa)
- RT1-CE1 (RT1 class I, locus1): implicated via orthology, IEA based on HLA-B (Hsa)
- RT1-CE11 (RT1 class I, locus CE11): implicated via orthology, IEA based on HLA-B (Hsa)
- RT1-CE14 (RT1 class I, locus CE14): implicated via orthology, IEA based on HLA-B (Hsa)
- RT1-CE16 (RT1 class I, locus CE16): implicated via orthology, IEA based on HLA-B (Hsa)
- RT1-CE2 (RT1 class I, locus CE2): implicated via orthology, IEA based on HLA-B (Hsa)
- RT1-M10-ps4 (RT1 class I, locus M10, pseudogene 4): implicated via orthology, IEA based on HLA-B (Hsa)
- RT1-M2 (RT1 class Ib, locus M2): implicated via orthology, IEA based on HLA-B (Hsa)
- RT1-S3 (RT1 class Ib, locus S3): implicated via orthology, IEA based on HLA-B (Hsa)

Disease: histoplasmosis
A primary systemic mycosis that results in systemic fungal infection, has material basis in Histoplasma capsulatum var capsulatum or has material basis in Histoplasma capsulatum var duboisii, transmitted by airborne spores and has symptom nonproductive cough, has symptom headache, has symptom loss of appetite and has symptom muscle pains.
Identifier: DOID:1731
Synonyms: histoplasmoses
Parent terms: is a primary systemic mycosis
